Set: PMC8709578-elife-69843-supp2.xlsx-MIX Ctr-Nearest Ensembl MIXL1
Species: Homo sapiens
Database: Enrichr library Rummagene transcription factors
Study: PMC8709578
Set type: gene sets mined from supplementary tables of open-access papers
Resource: https://rummagene.com/

Genes (1367):
TRIM64, PGAP6, COL20A1, TNFAIP2, RPTOR, COL27A1, EMILIN3, FAM86B1, TMEM37, PAK1, LYRM1, KRT14, POC5, NCALD, EGLN3, FBRS, RFX2, NID1, PLXNA4, BPIFB4, OLFML3, SCAMP2, TEX9, PRKCZ, PICALM,
PAM16, TRPC7, ZNF408, PITPNM1, TLR4, SLC22A12, NRGN, EPX, COXFA4, LYZL2, KAT14, EEF1A2, UTS2R, MMP25, EEF2K, INSIG1, SYCP2, PHF2, SLC39A10, ALKAL2, PPP5C, MUC3A, CYP11B2, RAC1, METTL2B,
ATP6V1C1, SHROOM1, DENND2D, PHYKPL, ACTL6A, HAO1, ALKBH4, SUMO1, FGFR2, PDE6B, CYP2E1, AP1S2, NOS3, PIEZO1, KCNQ2, ZNF831, NDUFS8, KRABD3, FRMD4B, SECISBP2, MSX2, ZBTB7B, RGS3, CELSR1, IGFN1,
WFDC1, HNF1A, UVSSA, ADAMTS2, ARHGAP17, GFPT2, CWH43, FXYD7, HELZ, TCERG1L, RGS9, KRT8, NPTX1, IMP3, ARHGAP39, SOAT1, ADRA2C, TMEM270, CCNL1, PSTPIP1, LYZL1, DRC11L, SLC12A2, LMBR1, DAGLA,
ADCY1, CCT8L1P, CMKLR1, STX3, KDM2B, MYO1G, TNK1, SYT6, REG3A, ZNF90, CEP170B, SLC7A8, NTAQ1, SRRM4, DLGAP1, LDLRAD4, TBX5, KIF12, NTF3, CDH13, PKIG, CALB1, HAS2, MED15, NOG,
ANKFN1, FBH1, NAGK, TSHZ2, RYR1, PLEC, SERPINE1, ALDOA, ADAM12, INHBB, RIMS1, SLC1A5, HAS1, SERINC2, ARHGAP5, RBM38, MGAT1, ALDH8A1, OR1F2P, WDR4, KCNV1, FGF12, ANKFY1, TOMM40, STAB2,
TECPR1, SLC35H1, TSLIG3B, NRXN1, VWA5B1, ITGB1, LIMK1, PPP1R37, GOSR2, MEP1B, OTUB1, ENO3, NFASC, PRELID2, TRIM51, TTC6, ZDHHC11, CLXN, AXL, GABBR2, MARCHF10, EPPIN-WFDC6, STIM2, DCAF4L2, ZNF486,
RIPK4, ERF, FGF9, JRK, PDE4D, SOCS1, ZNF718, ABCA5, USP2, PIK3IP1, MTERF1, NTAN1, HECTD4, TEX47, COL22A1, LGMN, FIBCD1, GMPS, TWIST2, ANKRD46, VAPB, DUSP8, FLT4, PRPF3, RNFT2,
KLK10, CC2D1B, BIN3, RAD23B, DMD, ZSWIM4, ARHGAP22, FAM135B, ZNF536, TRPM2, AZIN1, BARHL1, FAM222A, H3-5, NINL, CACNA1A, RMND5B, SH3BGRL2, STAP2, DCLRE1A, FASN, STC2, FXYD3, YPEL3, ELFN1,
SLC26A9, NUBP1, TMEM132B, GMEB2, CAPN5, CNTNAP2, MICAL3, TBC1D2, ZFP64, LRRC37A2, NSMCE3, DCAF4, CTDSP2, TYK2, NTRK3, PLEK2, ODF1, UBE2I, WDSUB1, HSH2D, DUSP26, CREB5, CD74, SLC35F3, ADAR,
TAF1B, ZNF706, CCDC59, TBC1D16, VWC2L, NOTCH1, POLD3, KCNK9, BMS1, PLEKHM2, SCARB1, TMC6, NUTM2G, PSMC3, UCK1, TUBGCP3, CABLES2, TMBIM6, ZNF732, ZNF490, SGPP1, SDK1, SETDB1, RPS6, KRT39,
RPL22L1, INPP5A, CAMTA2, EVA1B, OR2AT4, MKLN1, ECE1, ELF3, TEX10, COMP, FGF18, GRHL2, MUC5B, LY6D, CLMN, KMT2C, RNF4, CNOT2, CFAP61, BCL11B, SOX13, SCAF11, MTHFS, NPTX2, ANG,
NIBAN2, NLRP1, DISP3, MAN1A1, PREX1, NDUFC2-KCTD14, STX2, GPR68, DICER1, TNRC18, FEM1B, TRIM49C, KAZN, RUNX1, TOPBP1, EPHA7, BMPR2, ZDHHC7, CD5, KARS1, TAFA2, EPAS1, KLK5, GRIP1, KLHDC4,
ATP8A2, TLE4, TERT, NSMCE2, ANXA1, WSCD1, GLI2, CBFA2T3, EDN2, B3GALNT1, BDH1, LMX1B, MAEA, RPEL1, ARRDC3, IL12RB1, TMEM9, RASA4B, WIZ, SYNE3, BUB3, IPO5, SPTLC1, ZNF516, CLPTM1L,
SIN3B, TAF4, AKR1C4, AOC1, NOS1, RPL26, POLM, CBS, DHCR7, PLCG2, LKAAEAR1, ZNF618, P4HA3, GGA3, POGZ, TOR1A, XXYLT1, CDC42EP1, EFCC1, KIAA0586, ZNF768, IKBKE, ZDHHC11B, OR1N1, AKR1C2,
MINDY4, ZNF652, UNC5A, VWA3A, PITPNC1, FAM209B, CADPS, DUSP1, METTL2A, GPBP1, TRIM49B, SYBU, CSDC2, EFR3A, TRIM43B, HNRNPAB, KANK1, CORO2B, NCAM2, PTRH2, ABI3BP, MEIS3P1, WTAP, PCSK6, LHX2,
PERM1, MBNL1, KCNC3, CACNA1S, ATG13, CDC42EP2, MGLL, PLAAT5, CMTR2, PTPN3, TSHZ3, TRIO, PFKL, KIF26A, SIRT4, NR6A1, CRX, FRG2, RPS29, DOCK2, EDN3, IRX2, MCFD2, SLC19A1, MYT1L,
RARA, ACTL9, KCNJ18, NEDD1, CDH9, POLR2J, MIS18BP1, LMF1, YBEY, ARL6IP1, PDE4DIP, CACNA1I, RPS15A, NBN, ICA1, NELL2, TRPV4, MORC3, SCAF4, FCRL3, FAM209A, GRIN2A, RBSN, TRIB2, LCN12,
KIF14, RAB44, PTPRZ1, PRG4, ATP2C2, LRRK1, FAM120C, STMN2, SEMA6B, DMRT2, TACO1, SNN, ATP5ME, MED16, MAN2B2, PTPN4, DSCAML1, CD248, KDM8, MEIS3P2, CROCC, ANKMY1, TRIM64C, PSAT1, ZZZ3,
ARHGAP25, ASNS, DDX51, NUTM2B, GATD3, NOL11, STMN3, NSG2, SVIL, HPCAL1, EFCAB11, CHD5, CTDSP1, DPH7, ABCC6, DPEP1, NRSN1, LHCGR, PLA2G10, NRCAM, STPG4, OTOF, SEC23A, ONECUT1, WNT11,
WWP1, AKAP17BP, ALDH16A1, TUBB2A, WDR37, VCAN, KLHDC7A, CCN5, CTDP1, CEACAM21, SLC26A5, RIMBP2, MYO7B, COQ8A, MARVELD3, GBE1, NTMT1, NOTCH2, ZPBP, FOXI2, VPS35L, CNOT8, EPHA2, CTCFL, RNF130,
TJP1, DCSTAMP, THOC6, SPATA3, SPPL2B, OLFM2, POLR2K, KRTAP5-10, APRT, OPTC, PMEPA1, PIGU, RABAC1, NSUN5, ARHGEF16, ALPK3, NUTM2F, GCNT1, LORICRIN, ZNF506, DRD1, ME3, SRSF5, CACNG3, PHACTR3,
UPP1, EEF2KMT, ZBP1, PBX4, PTK2, GAS6, HMCN2, TBCC, NTNG1, TLE3, JPH2, SFSWAP, IL1RAPL2, AKR1C1, TRIM33, CEP164, SYCE1, ZNF574, MYRIP, PPP1R13B, TUBB2B, UXS1, PARP16, RIPOR3, AP3D1,
TMEM119, MBTPS1, ADRM1, BACH2, H3-3A, LMTK3, DYRK1A, COL15A1, MYLIP, ZNF722, ASAP2, RIOX2, KRTAP5-7, LMOD2, PTGS1, MUC20, DERPC, EDEM1, UNC93B1, OPCML, TPO, SDS, AP5M1, PLAUR, KIFC2,
FMNL3, CDH18, CCDC71L, MTDH, EHD2, MSI2, ALK, SCGB3A1, SYNPR, GRHL3, KCNH6, RPS9, ALKBH5, THOC1, GRB10, ELN, TRIB1, TTC8, DPP8, COG6, COX4I1, SH2B2, MVK, DPY19L4, MROH5,
PRKX, VAPA, UBE2K, KLK1, QPCT, EPPK1, MN1, DNAJB8, SLC4A1, DNAH17, SEMA3E, KATNB1, ENTPD2, TAFA5, POLR2A, GRAMD4, NAA35, SURF4, LCP1, LRRCC1, OVOL2, LRP1B, PLPP4, RUFY2, SLURP1,
NCS1, FA2H, OR6S1, EMP2, CREBL2, FLRT1, GMCL2, CERS4, VRK1, MYBPC3, KATNAL1, MIPOL1, PKHD1, ZFYVE1, MTRR, KNDC1, VAC14, SOX8, KIAA0040, GHRHR, TRIM49D1, MINK1, RGS2, FRG2C, CDYL2,
CLEC11A, HS6ST1, PPFIA4, MATN2, MEP1A, ANKRD24, ZC3H12A, GOLPH3L, B3GNT6, ATRNL1, KDM4B, MARCHF1, TPPP, RPS21, THBS2, EBAG9, CTNND2, PCP4, GSG1L, ZNF728, EDF1, GATA6, CAMK1G, OR11H4, MC1R,
POMT1, INSM1, FAM86B2, BRPF1, KCNF1, ECM1, LRP5, CHRAC1, FCGR2A, SYN3, EPHB3, WDR5, SERPING1, DYSF, FSCN2, RPLP1, KANK4, SLC4A8, TBC1D1, SEC14L1, CCDC92, PLCL2, CDK5RAP3, MYOM3, PNPLA7,
ARRDC1, TRAPPC12, SRSF7, HEMK1, ART1, PDE9A, LRRC37B, TRAPPC9, COL5A1, ZMYND11, TSPYL5, XYLT1, ASCC3, ADCY2, ETNPPL, CFAP418, INF2, GFY, CPM, ANAPC5, DEFB116, ADCY9, FAM53A, SART1, CYBC1,
RRAS, TRPV3, PARP9, PKD1L2, CHST11, AACS, JPH3, TRIM51G, IGFBP4, CAB39, IQSEC3, TMPRSS2, SLC71A2, MEIS3, WDR72, COL6A3, OTOP1, TIMM29, CCNE1, KIAA2013, FAM168A, SCARA5, HHLA1, SARDH, UTS2,
NFATC2, H2AC21, MAF, ATP11A, MRPL28, ZBTB9, COL5A3, ATP9A, IGSF5, SACK1E, MYO7A, WDR35, DCAF4L1, ATXN7L1, ACTR3B, NLRC3, TPTE, CAMTA1, USP29, HSD17B3, CTNS, LRP8, ADAT2, RGMB, VSTM2B,
TBL2, ADAMTS17, PPP2R5C, CALB2, CABP2, EDC4, PPP2R2C, SLC25A24, GGCT, STK24, PDGFA, MEPCE, CUL2, PXT1, P3H2, SULF2, MSH2, ALLC, FBLN2, CCR3, MXD4, TRIM2, REG3G, GLDN, ATP2B4,
GPR17, RHPN1, NPSR1, NTN5, ESR1, RBFOX1, RUNX2, TSPAN2, AKR1B15, GTF2A1, XYLT2, PCNX1, CRY1, ZC3H18, MINAR1, LACTB, BOLA2B, OAZ2, DROSHA, POC1B, TASP1, BFSP1, ZG16B, TRIM28, CPNE9,
TIPARP, CEP19, DLEC1, KRI1, PEBP1, ZNRF4, DGKG, RAPGEF4, ARG1, EXOSC8, MEF2A, ITGAX, TFAP2C, RPE, STK3, POLR2J2, DLGAP4, SLAMF1, CHTF8, SRL, DDX18, GTF3C5, ASTE1, INMT, EXOC7,
RNF213, SBK3, KCNJ15, AGPAT3, TCP11, CD37, CNTN6, PTPRE, TOR1B, CUL4A, DHCR24, TNS3, MLC1, ATRAID, AFAP1L2, CYP4F3, GATA5, ZNF880, NUP210, PITRM1, KCNJ12, SNX4, IQGAP2, ABR, TEDC2,
GALNT17, SHC2, CELF6, CCDC182, ZNF117, NUTM2E, KCNT1, MRC2, ATG16L1, ARMC8, SETD1A, RSPH1, ALG2, ADNP, MASP2, PSMB7, TSPOAP1, GPAT2, MDGA2, FBXW2, AKNA, SLC45A1, HDC, TMCO4, CELSR2,
CNOT6L, AKAP1, GATA3, OSGIN2, GNAI1, ZAR1L, GSE1, SENP8, IRF4, GALP, CALML5, PSMA4, FRS2, NRXN3, ASS1, CHRNB4, RUNX1T1, BICRA, AKR1B10, OTUD3, PSMD14, LRRC37A3, ERCC6L2, MED27, MRPS18A,
COG2, NATD1, ADCYAP1, ZNF679, TCL1B, HS3ST4, AMN, LRRC37A, PI16, CUX1, PLBD2, ST8SIA4, FADD, PTP4A3, ZAN, SRPRB, HECTD1, DUSP5, ASB7, FBRSL1, CEP135, LHPP, RAP1GAP, LARP1, RETREG1,
RASEF, SHANK2, NGEF, QTGAL, SIRT5, SDK2, FFAR4, FOXN3, PLEKHO1, PLCL1, MYH11, STAG1, KIF2B, GNA12, PAX4, N4BP3, CST7, TMEM120B, ABCC1, POLR2J3, ADAMTS7, POLG2, PTPN1, HINT1, WWOX,
KCTD15, CPT1C, MEX3D, YWHAQ, ISYNA1, ABCG1, METAP2, PCGF3, SMOC2, PDIA2, CLEC2D, GPM6A, SCN2B, KCNG1, LFNG, FBXO21, TPD52L2, CPNE8, BEGAIN, FGL2, MYO1H, IL7, LAMA5, ADGRB1, SSUH2,
CPZ, NEDD9, ZNF423, NXN, LSM14A, FHOD3, MPHOSPH6, EIF4A2, VAMP3, NDUFC2, NUTM2A, DIO3, WDR75, BCO1, CASZ1, OR1F1, IRX6, PSAP, EML1, FTMT, ZNF707, MAZ, SPATA33, TRIM49, ANO4,
AURKAIP1, KCNA2, ZNF716, SLCO3A1, TRIM77, ADARB2, NDUFAF8, NECAB2, MAPRE2, CIITA, FRG2B, KIF5B, ACVR1, NECTIN1, CCDC74A, ZHX2, SNX16, PLXNC1, ANO1, LRP12, FOLH1B, CFH, FOXL1, ZFAND6, GARS1,
CNTN2, ZFP37, GABRP, CCDC188, DIP2C, ATP5MC1, SFMBT2, TRIP11, BHLHE23, HOMER3, LOXHD1, GAREM2, AKR1C3, JOSD2, D2HGDH, ZNF469, FBXW11, NOC4L, DPP10, TRPS1, TSPAN17, SYNJ2, XCL1, ADGRA1, BEST2,
MUC3B, SLC41A3, GPD1L, SLC6A19, SLC6A3, ZNF735, RSPO4, GRK2, DAAM1, ARMC2, INSIG2, BPI, MRGPRF, WDR45B, RPTN, ANKRD33B, BTRC, QSOX1, RNF40, SLC45A3, PUS1, CMTM6, CARMIL1, CCDC74B, KRTAP5-2,
BOLA2, CNBD1, LSM14B, SLC12A7, DPP6, CASQ2, SPRED2, VIPR2, IQSEC1, CERS6, GNAS, EHMT1, SPOPL, WBP4, TDRKH, ITPR3, SOX9, RPL26L1, OR13C8, CDH4, PTPRG, FBN2, TPTE2, PXDN, PATJ,
THOC7, PLXNA1, MMEL1, CRACDL, EIPR1, UPK1B, RSBN1, ALDH4A1, ANXA13, REPIN1, CLIC1, SATB2, MRPL47, SP4, ESRRB, HHIPL1, BSX, NSUN5P2, NR4A1, ADAM29, SURF1, TEAD1, HTRA3, DNAJC13, SLC38A8,
VSX1, SYT2, GLRX3, GPR39, FOLH1, IL15RA, ZNF726, SEPTIN9, COX6A1, NR5A2, TATDN2, PFKFB3, RETNLB, GALNT15, ATXN1, ZNF708, TCEAL7, COL23A1, UROC1, GATAD2A, KHDRBS3, PRKAG2, CDC25B, PRKCQ, ZNF185,
ARHGAP40, PARP12, H2BC5, CHST8, CFL2, EPPIN, GPIHBP1, CCT8L2, SLC2A10, TRIM64B, KRTDAP, SLC46A2, LRRC27, GLB1L2, MUC17, MUC4, ARNT2, PRPF18, HMCN1, TMEM72, KLF4, BDKRB2, OR2V2, DPY19L1, IWS1,
XCL2, DYNLRB2, URI1, CYP11B1, PANX2, CD160, PRLR, ACSF3, INTS2, S100A2, NNAT, SLC29A2, MED9, MAL2, ZBTB10, GRK3, CNTNAP5, TMEM81, CLDN19, PDE1A, PKP1, VIP, KCNH8, TGFA, SCRN1,
FAM181A, MYBPC2, COL6A2, SPI1, TAC4, PIRT, CYRIA, NUCB1, MLPH, ACTN1, SERPINA12, PARD6G, SLC39A11, GRIK3, TBXAS1, TNFRSF8, CACNA1E, MUC6, RASA4, AKAP17A, KANSL3, AGAP1, TMEM250, PRKCB, ARSG,
TRIM43, MAB21L4, LRIG3, KRT80, NEO1, ZAP70, SEZ6L2, HK3, HMGCS2, PRKY, THEM5, EAPP, RUBCN, ZFP36L1, WDR74, STK10, ARHGAP27, ABLIM2, PIP5KL1, E2F6, IRX1, NUTM2D, DRC7, MKS1, PTGIS,
TELO2, OLFM1, NUP42, LRSAM1, KCNH7, ARHGAP21, MPO, MC5R, NDRG1, F2RL1, TMEM121, GMCL1, SERPINB1, NHP2, KLHL38, RANBP17, ZC3H6, MCM5, ZNF414, SULT2B1, ZBBX, RIN2, TOR1AIP2, METRNL, SYCE1L,
STX8, ACKR3, CHSY1, RGS10, ATP2B2, MYO18B, YWHAZ, SLC38A1, TMEM130, TRIM49D2, SPNS3, EXOC3L4, PLA2G2D, HS3ST2, CLDN18, TMTC2, GALNT9, SCIMP, NUCKS1, EPHA6, GP2, LRATD2, PIGG, ZNF595, SKIDA1,
FCRL5, KSR2, E2F7, CHRNA4, CHRD, CLDN14, ADARB1, DPYSL2, VAV2, PDE10A, MICALL2, FOXC1, KREMEN1, DBN1, COMMD5, DGKZ, PIAS4
